Organism: Caenorhabditis elegans
Source: Alliance of Genome Resources curated wild-type expression

Genes expressed here (1):
- lon-3 (Cuticle collagen lon-3): (Nematoda Life Stage, in situ reporter) PMID:12019225

Structure: H2L.ppa
Anterior daughter cell of H2L.pp, fuses into postembryonic large hypodermal syncytium hyp7.
Identifier: WBbt:0004640
Parent terms: is a hyp7 precursor cell
